Set: intraocular
Species: Homo sapiens
Database: Harmonizome dataset GeneRIF Biological Term Annotations
Set type: biological term
Association: gene-biological term associations from literature-supported statements describing functions of genes
Measurement: association by literature curation

Genes (41):
BCL2, VEGFA, KIR2DS2, IL17A, CCN2, ADRB2, EGFR, TGFB2, SELE, ICAM1, ESR2, MYOC, LMX1B, BDKRB2, NOS2, EDNRA, CXCL12, NR3C1, PTGER4, IFNG, TTR, VCAM1, OPA1, IL23A, GAS7,
IGH, TMCO1, GLCCI1, C9, TGFB1, EDN1, TRPC6, OPRK1, PGF, ANGPTL7, ICA1, AQP4, CYP1B1, OPTN, MIR200C, FCGR1A
